Sorafenib
Homo sapiens, DSigDB

Evidence: kinase inhibitor profiling, FDA panel

Targets (60):
- CDKL2 (cyclin dependent kinase like 2): 0.3% of control activity at 10uM; Kd 130.0 nM
- EPHA6 (EPH receptor A6): 9.2% of control activity at 10uM; Kd 370.0 nM
- MAPK15 (mitogen-activated protein kinase 15): 0.9% of control activity at 10uM; Kd 46.0 nM; 7.0% of control activity at 10.00uM
- RET (ret proto-oncogene): 0.1% of control activity at 10uM; 0.0% of control activity at 10uM; Kd 39.0 nM; Kd 22.0 nM
- FLT3 (fms related receptor tyrosine kinase 3): 0.5% of control activity at 10uM; 2.6% of control activity at 10uM; 0.3% of control activity at 10uM; 2.8% of control activity at 10uM
- MAP3K19 (mitogen-activated protein kinase kinase kinase 19): 0.4% of control activity at 10uM; Kd 99.0 nM
- MUSK (muscle associated receptor tyrosine kinase): 0.1% of control activity at 10uM; Kd 130.0 nM
- MAP4K5 (mitogen-activated protein kinase kinase kinase kinase 5): 7.2% of control activity at 10uM
- PDGFRB (platelet derived growth factor receptor beta): 0.0% of control activity at 10uM; Kd 37.0 nM; Ki 3.98107 nM; 12.03% of control activity at 0.5uM
- EPHA8 (EPH receptor A8): 3.9% of control activity at 10uM
- TIE1 (tyrosine kinase with immunoglobulin like and EGF like domains 1): 4.0% of control activity at 10uM; Kd 68.0 nM
- KDR (kinase insert domain receptor): 0.8% of control activity at 10uM; Kd 59.0 nM
- HIPK2 (homeodomain interacting protein kinase 2): 4.4% of control activity at 10uM; 14.0% of control activity at 10.00uM
- BRAF (B-Raf proto-oncogene, serine/threonine kinase): 1.2% of control activity at 10uM; 0.1% of control activity at 10uM; Kd 540.0 nM; Kd 260.0 nM
- ABL1 (ABL proto-oncogene 1, non-receptor tyrosine kinase): 1.1% of control activity at 10uM; 5.4% of control activity at 10uM; 1.3% of control activity at 10uM; 0.4% of control activity at 10uM
- HIPK1 (homeodomain interacting protein kinase 1): 13.0% of control activity at 10uM
- ARAF (A-Raf proto-oncogene, serine/threonine kinase): 7.04% of control activity at 0.5uM
- CDK7 (cyclin dependent kinase 7): 4.2% of control activity at 10uM; Kd 140.0 nM
- RAF1 (Raf-1 proto-oncogene, serine/threonine kinase): 0.1% of control activity at 10uM; Kd 230.0 nM; 1.35% of control activity at 0.5uM
- STK10 (serine/threonine kinase 10): 0.0% of control activity at 10uM; Kd 150.0 nM
- KIT (KIT proto-oncogene, receptor tyrosine kinase): 1.1% of control activity at 10uM; 0.0% of control activity at 10uM; 0.1% of control activity at 10uM; 3.6% of control activity at 10uM
- FGFR1 (fibroblast growth factor receptor 1): 5.2% of control activity at 10uM
- MAPK13 (mitogen-activated protein kinase 13): 7.6% of control activity at 10uM
- CSF1R (colony stimulating factor 1 receptor): 0.1% of control activity at 10uM; Kd 28.0 nM; 5.55% of control activity at 0.5uM
- TAOK3 (TAO kinase 3): 0.8% of control activity at 10uM
- MKNK2 (MAPK interacting serine/threonine kinase 2): 0.1% of control activity at 10uM; Kd 130.0 nM
- CDKL3 (cyclin dependent kinase like 3): 0.6% of control activity at 10uM; Kd 490.0 nM
- MKNK1 (MAPK interacting serine/threonine kinase 1): 2.1% of control activity at 10uM; Kd 230.0 nM
- DDR1 (discoidin domain receptor tyrosine kinase 1): 0.0% of control activity at 10uM; Kd 1.5 nM
- MAP3K20 (mitogen-activated protein kinase kinase kinase 20): 4.2% of control activity at 10uM; Kd 6.3 nM
- TTK (TTK protein kinase): 15.0% of control activity at 10uM
- DDR2 (discoidin domain receptor tyrosine kinase 2): 14.0% of control activity at 10uM; Kd 6.6 nM; 3.41% of control activity at 0.5uM
- FGFR2 (fibroblast growth factor receptor 2): 14.0% of control activity at 10uM
- MAP2K5 (mitogen-activated protein kinase kinase 5): 0.3% of control activity at 10uM; Kd 190.0 nM
- CDK8 (cyclin dependent kinase 8): 1.4% of control activity at 10uM; Kd 310.0 nM
- LCK (LCK proto-oncogene, Src family tyrosine kinase): 5.2% of control activity at 10uM
- HIPK3 (homeodomain interacting protein kinase 3): 0.6% of control activity at 10uM; Kd 440.0 nM
- TAOK2 (TAO kinase 2): 1.6% of control activity at 10uM; Kd 540.0 nM
- CDK14 (cyclin dependent kinase 14): 8.6% of control activity at 10uM
- TEK (TEK receptor tyrosine kinase): 15.0% of control activity at 10uM
- FRK (fyn related Src family tyrosine kinase): 6.6% of control activity at 10uM; Kd 510.0 nM
- NTRK3 (neurotrophic receptor tyrosine kinase 3): 0.7% of control activity at 10uM; Kd 600.0 nM
- MAP3K7 (mitogen-activated protein kinase kinase kinase 7): 6.2% of control activity at 10uM; Kd 690.0 nM
- FLT4 (fms related receptor tyrosine kinase 4): 0.0% of control activity at 10uM; Kd 95.0 nM
- HIPK4 (homeodomain interacting protein kinase 4): 12.0% of control activity at 10uM; Kd 3.3 nM; Ki 10.0 nM; 4.85% of control activity at 0.5uM
- TNNI3K (TNNI3 interacting kinase): Kd 280.0 nM
- AURKB (aurora kinase B): 0.7% of control activity at 10uM; Kd 440.0 nM; 15.0% of control activity at 10.00uM
- EPHA3 (EPH receptor A3): 5.6% of control activity at 10uM
- NLK (nemo like kinase): Kd 640.0 nM
- PDGFRA (platelet derived growth factor receptor alpha): 0.0% of control activity at 10uM; Kd 62.0 nM; 7.77% of control activity at 0.5uM
- NTRK2 (neurotrophic receptor tyrosine kinase 2): 13.0% of control activity at 10uM
- MAPK11 (mitogen-activated protein kinase 11): 0.2% of control activity at 10uM; Kd 230.0 nM
- CDK19 (cyclin dependent kinase 19): 1.4% of control activity at 10uM; Kd 250.0 nM
- SLK (STE20 like kinase): 15.0% of control activity at 10uM; Kd 1000.0 nM
- MAPK14 (mitogen-activated protein kinase 14): 0.2% of control activity at 10uM; Kd 370.0 nM; 14.0% of control activity at 10.00uM
- AXL (AXL receptor tyrosine kinase): 7.8% of control activity at 10uM
- FLT1 (fms related receptor tyrosine kinase 1): 6.6% of control activity at 10uM; Kd 31.0 nM
- EPHB6 (EPH receptor B6): 3.0% of control activity at 10uM; Kd 240.0 nM
- MERTK (MER proto-oncogene, tyrosine kinase): 5.8% of control activity at 10uM
- AURKC (aurora kinase C): Kd 210.0 nM
